Organism: Homo sapiens
Source: miEAA, NPInter mature

microRNAs (1):
hsa-miR-106a-3p

microRNA set: RP11-4O1.2
